Organism: Xenopus tropicalis
Source: Gene Ontology annotations
Aspect: biological process
Evidence codes: IBA biological aspect of ancestor; IEA electronic annotation; ISS sequence or structural similarity

Genes annotated directly (3):
- foxd1 (forkhead box D1): acts upstream of or within, ISS
- itgb1bp1 (integrin subunit beta 1 binding protein 1): acts upstream of or within, IEA
- miip (migration and invasion inhibitory protein): acts upstream of or within, IEA

Genes annotated directly: involved in, IBA (11):
arhgap4, LOC100486831, plxnb3, rad18, rap2a, rap2b, rap2c, sinhcaf, srgap1, stk24, stk26

Further genes annotated to more specific terms (3):
macir, mmrn1, nexmif

GO term: negative regulation of cell migration
Any process that stops, prevents, or reduces the frequency, rate or extent of cell migration.
Identifier: GO:0030336
Synonyms: down regulation of cell migration; down-regulation of cell migration; downregulation of cell migration
Parent terms: is a regulation of cell migration; is a negative regulation of cell motility
Regulates: negatively regulates cell migration
Child terms with annotated genes: negative regulation of endothelial cell migration (1); negative regulation of fibroblast migration (1); negative regulation of neuron migration (1)
